Organism: Homo sapiens
Source: miEAA, miRBase High confidence precursor

microRNAs (505):
hsa-let-7a-1, hsa-let-7a-2, hsa-let-7a-3, hsa-let-7b, hsa-let-7c, hsa-let-7d, hsa-let-7e, hsa-let-7f-1, hsa-let-7f-2, hsa-let-7g, hsa-let-7i, hsa-mir-1-1, hsa-mir-1-2, hsa-mir-100, hsa-mir-101-1, hsa-mir-101-2, hsa-mir-103a-1, hsa-mir-103a-2, hsa-mir-105-1, hsa-mir-105-2, hsa-mir-106a, hsa-mir-106b, hsa-mir-107, hsa-mir-10a, hsa-mir-1180,
hsa-mir-1185-1, hsa-mir-1185-2, hsa-mir-122, hsa-mir-122b, hsa-mir-124-1, hsa-mir-124-2, hsa-mir-124-3, hsa-mir-1245a, hsa-mir-1247, hsa-mir-1249, hsa-mir-1252, hsa-mir-125a, hsa-mir-125b-1, hsa-mir-125b-2, hsa-mir-126, hsa-mir-127, hsa-mir-1271, hsa-mir-1276, hsa-mir-1277, hsa-mir-128-1, hsa-mir-128-2, hsa-mir-1287, hsa-mir-129-1, hsa-mir-129-2, hsa-mir-1296,
hsa-mir-1298, hsa-mir-1301, hsa-mir-1304, hsa-mir-1306, hsa-mir-1307, hsa-mir-130a, hsa-mir-130b, hsa-mir-132, hsa-mir-133a-1, hsa-mir-133a-2, hsa-mir-134, hsa-mir-1343, hsa-mir-135a-1, hsa-mir-135a-2, hsa-mir-135b, hsa-mir-136, hsa-mir-137, hsa-mir-138-1, hsa-mir-138-2, hsa-mir-139, hsa-mir-140, hsa-mir-141, hsa-mir-142, hsa-mir-143, hsa-mir-144,
hsa-mir-145, hsa-mir-146a, hsa-mir-146b, hsa-mir-147b, hsa-mir-148a, hsa-mir-148b, hsa-mir-149, hsa-mir-150, hsa-mir-152, hsa-mir-153-1, hsa-mir-153-2, hsa-mir-1537, hsa-mir-154, hsa-mir-155, hsa-mir-15a, hsa-mir-15b, hsa-mir-16-1, hsa-mir-16-2, hsa-mir-17, hsa-mir-181a-1, hsa-mir-181a-2, hsa-mir-181b-1, hsa-mir-181b-2, hsa-mir-181c, hsa-mir-181d,
hsa-mir-182, hsa-mir-183, hsa-mir-185, hsa-mir-186, hsa-mir-187, hsa-mir-188, hsa-mir-18a, hsa-mir-18b, hsa-mir-190a, hsa-mir-191, hsa-mir-1910, hsa-mir-1912, hsa-mir-1914, hsa-mir-192, hsa-mir-193a, hsa-mir-193b, hsa-mir-194-2, hsa-mir-195, hsa-mir-196a-1, hsa-mir-196a-2, hsa-mir-196b, hsa-mir-197, hsa-mir-199a-1, hsa-mir-199a-2, hsa-mir-199b,
hsa-mir-19a, hsa-mir-19b-1, hsa-mir-19b-2, hsa-mir-200a, hsa-mir-200b, hsa-mir-200c, hsa-mir-202, hsa-mir-203a, hsa-mir-204, hsa-mir-205, hsa-mir-208a, hsa-mir-208b, hsa-mir-20a, hsa-mir-20b, hsa-mir-21, hsa-mir-210, hsa-mir-211, hsa-mir-2110, hsa-mir-2114, hsa-mir-2115, hsa-mir-2116, hsa-mir-212, hsa-mir-214, hsa-mir-216a, hsa-mir-218-1,
hsa-mir-218-2, hsa-mir-219a-1, hsa-mir-219a-2, hsa-mir-219b, hsa-mir-22, hsa-mir-221, hsa-mir-222, hsa-mir-223, hsa-mir-224, hsa-mir-2276, hsa-mir-2277, hsa-mir-23a, hsa-mir-24-1, hsa-mir-24-2, hsa-mir-2467, hsa-mir-25, hsa-mir-2681, hsa-mir-26a-1, hsa-mir-26a-2, hsa-mir-26b, hsa-mir-27a, hsa-mir-27b, hsa-mir-28, hsa-mir-296, hsa-mir-299,
hsa-mir-29a, hsa-mir-29b-1, hsa-mir-29b-2, hsa-mir-29c, hsa-mir-301a, hsa-mir-301b, hsa-mir-302a, hsa-mir-3059, hsa-mir-3064, hsa-mir-3065, hsa-mir-3085, hsa-mir-30a, hsa-mir-30b, hsa-mir-30c-1, hsa-mir-30c-2, hsa-mir-30d, hsa-mir-30e, hsa-mir-31, hsa-mir-3126, hsa-mir-3127, hsa-mir-3130-1, hsa-mir-3130-2, hsa-mir-3140, hsa-mir-3144, hsa-mir-3145,
hsa-mir-3157, hsa-mir-3158-1, hsa-mir-3158-2, hsa-mir-3173, hsa-mir-3177, hsa-mir-3180-1, hsa-mir-3180-2, hsa-mir-3180-3, hsa-mir-3187, hsa-mir-3189, hsa-mir-3194, hsa-mir-32, hsa-mir-3200, hsa-mir-320a, hsa-mir-323a, hsa-mir-323b, hsa-mir-324, hsa-mir-329-1, hsa-mir-329-2, hsa-mir-330, hsa-mir-335, hsa-mir-337, hsa-mir-338, hsa-mir-339, hsa-mir-33a,
hsa-mir-33b, hsa-mir-340, hsa-mir-342, hsa-mir-345, hsa-mir-34a, hsa-mir-34b, hsa-mir-34c, hsa-mir-3605, hsa-mir-361, hsa-mir-3613, hsa-mir-3614, hsa-mir-3616, hsa-mir-3617, hsa-mir-3619, hsa-mir-362, hsa-mir-3620, hsa-mir-3622a, hsa-mir-363, hsa-mir-365a, hsa-mir-365b, hsa-mir-3663, hsa-mir-3664, hsa-mir-3677, hsa-mir-3688-1, hsa-mir-3688-2,
hsa-mir-369, hsa-mir-370, hsa-mir-374a, hsa-mir-374b, hsa-mir-375, hsa-mir-376a-1, hsa-mir-376a-2, hsa-mir-376b, hsa-mir-376c, hsa-mir-377, hsa-mir-378a, hsa-mir-379, hsa-mir-380, hsa-mir-381, hsa-mir-382, hsa-mir-3928, hsa-mir-3939, hsa-mir-3940, hsa-mir-3942, hsa-mir-3944, hsa-mir-409, hsa-mir-410, hsa-mir-411, hsa-mir-421, hsa-mir-423,
hsa-mir-424, hsa-mir-425, hsa-mir-429, hsa-mir-433, hsa-mir-4423, hsa-mir-4433b, hsa-mir-449b, hsa-mir-449c, hsa-mir-450a-1, hsa-mir-450a-2, hsa-mir-450b, hsa-mir-452, hsa-mir-4524a, hsa-mir-454, hsa-mir-4659a, hsa-mir-4659b, hsa-mir-4661, hsa-mir-4662a, hsa-mir-4670, hsa-mir-4676, hsa-mir-4677, hsa-mir-4684, hsa-mir-4687, hsa-mir-4707, hsa-mir-4709,
hsa-mir-4728, hsa-mir-4746, hsa-mir-4749, hsa-mir-4755, hsa-mir-4761, hsa-mir-4772, hsa-mir-4778, hsa-mir-4786, hsa-mir-4793, hsa-mir-4796, hsa-mir-4802, hsa-mir-483, hsa-mir-485, hsa-mir-486-1, hsa-mir-486-2, hsa-mir-487a, hsa-mir-488, hsa-mir-490, hsa-mir-491, hsa-mir-493, hsa-mir-494, hsa-mir-495, hsa-mir-499a, hsa-mir-5000, hsa-mir-5001,
hsa-mir-5004, hsa-mir-500a, hsa-mir-501, hsa-mir-5010, hsa-mir-502, hsa-mir-503, hsa-mir-504, hsa-mir-506, hsa-mir-508, hsa-mir-509-1, hsa-mir-509-2, hsa-mir-509-3, hsa-mir-510, hsa-mir-511, hsa-mir-512-1, hsa-mir-512-2, hsa-mir-513a-1, hsa-mir-513a-2, hsa-mir-513b, hsa-mir-513c, hsa-mir-514a-1, hsa-mir-514a-2, hsa-mir-514a-3, hsa-mir-514b, hsa-mir-5187,
hsa-mir-518a-1, hsa-mir-518a-2, hsa-mir-518c, hsa-mir-518e, hsa-mir-518f, hsa-mir-519a-1, hsa-mir-519a-2, hsa-mir-519b, hsa-mir-519c, hsa-mir-520a, hsa-mir-520b, hsa-mir-520c, hsa-mir-522, hsa-mir-523, hsa-mir-526b, hsa-mir-532, hsa-mir-539, hsa-mir-541, hsa-mir-542, hsa-mir-544a, hsa-mir-545, hsa-mir-548a-3, hsa-mir-548ae-2, hsa-mir-548am, hsa-mir-548ap,
hsa-mir-548aq, hsa-mir-548ar, hsa-mir-548as, hsa-mir-548at, hsa-mir-548av, hsa-mir-548ax, hsa-mir-548ay, hsa-mir-548az, hsa-mir-548b, hsa-mir-548d-1, hsa-mir-548d-2, hsa-mir-548e, hsa-mir-548g, hsa-mir-548h-4, hsa-mir-548j, hsa-mir-548o-2, hsa-mir-548x, hsa-mir-550a-1, hsa-mir-550a-2, hsa-mir-550a-3, hsa-mir-551b, hsa-mir-552, hsa-mir-556, hsa-mir-5583-1, hsa-mir-5583-2,
hsa-mir-5586, hsa-mir-561, hsa-mir-5682, hsa-mir-574, hsa-mir-576, hsa-mir-577, hsa-mir-579, hsa-mir-582, hsa-mir-584, hsa-mir-585, hsa-mir-589, hsa-mir-590, hsa-mir-597, hsa-mir-598, hsa-mir-605, hsa-mir-615, hsa-mir-616, hsa-mir-625, hsa-mir-627, hsa-mir-629, hsa-mir-642a, hsa-mir-642b, hsa-mir-643, hsa-mir-6505, hsa-mir-6509,
hsa-mir-651, hsa-mir-6511a-1, hsa-mir-6511a-2, hsa-mir-6511a-3, hsa-mir-6511a-4, hsa-mir-6514, hsa-mir-652, hsa-mir-653, hsa-mir-654, hsa-mir-655, hsa-mir-656, hsa-mir-659, hsa-mir-660, hsa-mir-664a, hsa-mir-664b, hsa-mir-671, hsa-mir-6720, hsa-mir-6733, hsa-mir-6734, hsa-mir-6735, hsa-mir-6741, hsa-mir-6742, hsa-mir-675, hsa-mir-6758, hsa-mir-676,
hsa-mir-6769a, hsa-mir-6770-1, hsa-mir-6770-2, hsa-mir-6770-3, hsa-mir-6791, hsa-mir-6793, hsa-mir-6802, hsa-mir-6807, hsa-mir-6820, hsa-mir-6833, hsa-mir-6834, hsa-mir-6837, hsa-mir-6840, hsa-mir-6842, hsa-mir-6855, hsa-mir-7-1, hsa-mir-7-2, hsa-mir-708, hsa-mir-7111, hsa-mir-7154, hsa-mir-7161, hsa-mir-744, hsa-mir-758, hsa-mir-760, hsa-mir-766,
hsa-mir-767, hsa-mir-769, hsa-mir-873, hsa-mir-874, hsa-mir-876, hsa-mir-877, hsa-mir-885, hsa-mir-887, hsa-mir-888, hsa-mir-889, hsa-mir-892c, hsa-mir-9-1, hsa-mir-9-2, hsa-mir-9-3, hsa-mir-92a-1, hsa-mir-92a-2, hsa-mir-92b, hsa-mir-93, hsa-mir-937, hsa-mir-941-1, hsa-mir-941-2, hsa-mir-941-3, hsa-mir-941-4, hsa-mir-941-5, hsa-mir-942,
hsa-mir-96, hsa-mir-98, hsa-mir-9903, hsa-mir-99a, hsa-mir-99b

microRNA set: High confidence set
